# GOBP_NEGATIVE_REGULATION_OF_INSULIN_SECRETION_INVOLVED_IN_CELLULAR_RESPONSE_TO_GLUCOSE_STIMULUS

Organism: Homo sapiens
Source: MSigDB 2026.2.Hs, GO biological process

negative regulation of insulin secretion involved in cellular response to glucose stimulus

Members (8):
- ADRA2A (adrenoceptor alpha 2A)
- EPHA5 (EPH receptor A5)
- JAGN1 (jagunal vesicle mediated transporter 1)
- KLF7 (KLF transcription factor 7)
- NMU (neuromedin U)
- PDE8B (phosphodiesterase 8B)
- PIM3 (Pim-3 proto-oncogene, serine/threonine kinase)
- UCP2 (uncoupling protein 2)

Exact source: GO:0061179
